Organism: Mus musculus
Source: miEAA, miRWalk GO mature

microRNAs (29):
mmu-miR-124-3p, mmu-miR-133a-3p, mmu-miR-135a-5p, mmu-mir-137, mmu-miR-17-5p, mmu-miR-181a-5p, mmu-miR-181b-5p, mmu-miR-190a-5p, mmu-miR-19b-3p, mmu-miR-204-5p, mmu-miR-205-5p, mmu-miR-206-3p, mmu-miR-211-5p, mmu-miR-217-5p, mmu-miR-218-5p, mmu-miR-23a-3p, mmu-miR-26a-5p, mmu-miR-2861, mmu-miR-301b-3p, mmu-miR-30c-5p, mmu-miR-335-5p, mmu-miR-338-3p, mmu-miR-340-5p, mmu-miR-34c-5p, mmu-miR-362-5p,
mmu-miR-425-5p, mmu-miR-758-3p, mmu-miR-7b-5p, mmu-miR-9-5p

microRNA set: GO0045879 negative regulation of smoothened signaling pathway
